Organism: Homo sapiens
Source: Harmonizome dataset HPO Gene-Disease Associations
Set type: phenotype
Association: gene-phenotype associations by mapping disease genes to disease phenotypes
Measurement: association by data aggregation

Genes (1103):
AAAS, AASS, ABAT, ABCC8, ABCC9, ABCD3, ABCD4, ABHD5, ACADM, ACADS, ACADSB, ACAT1, ACAT2, ACO2, ACOX1, ACSF3, ACSL4, ACTA1, ACTB, ACTG1, ACVR1, ACY1, ADA2, ADAMTS10, ADAMTS2,
ADAMTSL2, ADAR, ADAT3, ADCY5, ADGRG1, ADK, ADNP, ADSL, AFF2, AGA, AGK, AHCY, AHDC1, AHI1, AIFM1, AIMP1, AKT1, AKT3, ALDH18A1, ALDH3A2, ALDH4A1, ALDH5A1, ALDH7A1, ALDOA, ALDOB,
ALG1, ALG11, ALG13, ALG3, ALG6, ALMS1, ALOX12B, ALS2, ALX1, ALX3, ALX4, AMER1, AMPD2, AMT, ANK3, ANKRD11, ANO10, AP1S1, AP1S2, AP3B1, AP4B1, AP4E1, AP4M1, AP4S1, APP,
AQP2, ARFGEF2, ARG1, ARHGAP31, ARHGEF6, ARHGEF9, ARID1A, ARID1B, ARL13B, ARL6, ARNT2, ARSA, ARSL, ARX, ASAH1, ASL, ASNS, ASPA, ASPM, ASPNAT, ASS1, ASXL1, ATCAY, ATIC, ATL1,
ATP1A2, ATP1A3, ATP2A2, ATP2B3, ATP5F1E, ATP6AP2, ATP6V0A2, ATP7A, ATP8A2, ATPAF2, ATR, ATRX, AUH, AVPR2, B3GALNT2, B3GALT6, B3GAT3, B3GLCT, B3GNT1, B4GALNT1, B4GALT1, B4GALT7, BAZ1B, BBS1, BBS10,
BBS12, BBS2, BBS4, BBS5, BBS7, BBS9, BCAP31, BCKDHA, BCKDHB, BCKDK, BCOR, BCS1L, BICD2, BIN1, BLM, BMP1, BMP4, BMPER, BOLA3, BRAF, BRAT1, BRIP1, BRWD3, BSCL2, BSND,
BTD, BTK, BUB1B, C12orf57, C19orf12, C2CD3, C4A, C9orf72, CA2, CA8, CACNA1A, CACNA1D, CACNG2, CAMTA1, CANT1, CASK, CBL, CBS, CC2D1A, CC2D2A, CCBE1, CCDC88C, CCND2, CD96, CDC6,
CDH15, CDK5RAP2, CDKL5, CDKN1C, CDON, CEP135, CEP164, CEP290, CEP41, CEP57, CEP63, CEP83, CFL2, CHD2, CHD7, CHKB, CHMP1A, CHMP2B, CHRNA1, CHRNA4, CHRNB1, CHRND, CHRNE, CHST14, CHST3,
CIB2, CISD2, CLCNKA, CLCNKB, CLIC2, CLIP2, CLN3, CLN5, CLN8, CLP1, CNTNAP2, COA5, COASY, COG1, COG5, COG6, COG8, COL11A2, COL1A1, COL1A2, COL2A1, COL4A1, COL4A2, COL6A1, COL6A2,
COL6A3, COLEC11, COQ2, COQ9, CORO1A, COX10, COX14, COX15, COX20, COX4I2, COX6B1, COX7B, CP, CPAP, CPLANE1, CPS1, CRADD, CRBN, CREBBP, CRLF1, CRPPA, CSPP1, CTCF, CTDP1, CTNNB1,
CTSA, CTSD, CUL4B, CYB5R3, CYP24A1, CYP27A1, CYP27B1, CYP2U1, D2HGDH, DAG1, DARS1, DARS2, DBT, DCAF17, DCHS1, DCTN1, DCX, DDC, DDHD2, DDOST, DDR2, DDX11, DDX59, DEAF1, DEPDC5,
DHCR24, DHCR7, DHFR, DHTKD1, DIP2B, DIS3L2, DKC1, DLAT, DLD, DLG3, DMD, DMPK, DNA2, DNAJC19, DNAJC6, DNM2, DNMT3B, DOCK6, DOCK7, DOCK8, DPAGT1, DPM1, DPM2, DPYD, DPYS,
DSE, DUOXA2, DYM, DYNC1H1, DYNC2I2, DYRK1A, EARS2, EBP, EDNRB, EFNB1, EFTUD2, EGF, EGR2, EHMT1, EIF2AK3, EIF2B1, EIF2B2, EIF2B3, EIF2B4, EIF2B5, EIF4A3, ELAC2, ELN, ELOVL4, EP300,
EPB41L1, EPG5, ERCC1, ERCC2, ERCC3, ERCC4, ERCC6, ERCC8, ERLIN2, ERMARD, ESCO2, ETHE1, EVC, EVC2, EXOSC3, EYA1, EZH2, FA2H, FAM111A, FANCA, FANCC, FANCD2, FANCE, FANCL, FARS2,
FASTKD2, FAT4, FBN1, FBN2, FBXL4, FGD1, FGD4, FGF14, FGF3, FGFR1, FGFR2, FGFR3, FH, FIG4, FKBP14, FKRP, FKTN, FLNA, FLNB, FLVCR1, FMR1, FOLR1, FOXG1, FOXP1, FOXP2,
FOXRED1, FRAS1, FREM2, FTCD, FTL, FTO, FTSJ1, FUCA1, G6PC3, GABRA1, GAD1, GALC, GALE, GALT, GAMT, GAN, GATA1, GATA6, GATM, GBA1, GBE1, GCDH, GCH1, GCK, GCSH,
GDAP1, GDI1, GFAP, GFER, GFM1, GFPT1, GJA1, GJB1, GJC2, GK, GLA, GLB1, GLDC, GLI2, GLI3, GLUD1, GLUL, GLYCTK, GM2A, GMPPA, GMPPB, GNAO1, GNAQ, GNAS, GNE,
GNPAT, GNPTAB, GNPTG, GNS, GPI, GPSM2, GRIA3, GRIK2, GRIN1, GRIN2A, GRIN2B, GRIP1, GRM1, GSS, GTF2H5, GTF2I, GTF2IRD1, GUCY2D, GUSB, H19, HADH, HADHA, HADHB, HARS1, HAX1,
HCCS, HCFC1, HCN1, HDAC4, HDAC6, HDAC8, HEPACAM, HERC2, HESX1, HGSNAT, HLA-B, HLCS, HMGB3, HOXA1, HPD, HPRT1, HRAS, HSD17B10, HSD17B4, HSPD1, HSPG2, HTT, HUWE1, HYCC1, IDH2,
IDS, IDUA, IER3IP1, IFIH1, IFT172, IFT27, IGBP1, IGF1, IGF1R, IKBKG, IL10, IL12RB2, IL1RAPL1, IL23R, INPP5E, INS, INSR, IQSEC2, IRX5, ITCH, ITGA7, ITPR1, IVD, IYD, JAG1,
JAM3, KANK1, KANSL1, KARS1, KAT6B, KCNC3, KCNJ1, KCNJ10, KCNJ11, KCNJ2, KCNK9, KCNQ2, KCNT1, KCTD7, KDM5C, KDM6A, KIF11, KIF1A, KIF2A, KIF4A, KIF5C, KIF7, KIFBP, KIRREL3, KLHL41,
KMT2A, KMT2D, KNL1, KPTN, KRAS, L1CAM, L2HGDH, LAMA1, LAMA2, LAMB1, LAMC3, LAMP2, LARGE1, LARP7, LBR, LHX3, LIAS, LIMK1, LINS1, LMBRD1, LMNA, LRP2, LRP5, LRPPRC, LTC4S,
LYRM7, LYST, LZTFL1, MAGEL2, MAN1B1, MAN2B1, MANBA, MAOA, MASP1, MAT1A, MBD5, MBTPS2, MCCC1, MCOLN1, MCPH1, MECP2, MED12, MED17, MED23, MEF2C, MEFV, MEGF10, METTL23, MFSD8, MGAT2,
MGME1, MGP, MID1, MID2, MIR17HG, MKKS, MKS1, MLC1, MLH1, MLYCD, MMAA, MMAB, MMACHC, MMADHC, MMUT, MNX1, MOCS1, MOGS, MPC1, MPLKIP, MPV17, MPZ, MRPL3, MSH2, MSH6,
MT-CO1, MT-CO2, MT-CO3, MT-ND1, MT-ND4, MT-ND5, MT-ND6, MT-TF, MT-TH, MT-TL1, MT-TQ, MT-TS1, MT-TS2, MT-TW, MTFMT, MTHFR, MTMR2, MTO1, MTR, MTRFR, MTRR, MUSK, MVK, MYCN, MYH3,
MYO5A, MYO7A, NAA10, NAGA, NAGLU, NALCN, NBN, NDE1, NDN, NDP, NDUFA1, NDUFA10, NDUFA11, NDUFA12, NDUFA2, NDUFA9, NDUFAF1, NDUFAF2, NDUFAF3, NDUFAF4, NDUFAF5, NDUFAF6, NDUFB3, NDUFB9, NDUFS1,
NDUFS2, NDUFS3, NDUFS4, NDUFS6, NDUFS7, NDUFS8, NDUFV1, NDUFV2, NEB, NECAP1, NEFL, NEU1, NEXMIF, NF1, NFIX, NFKB2, NFU1, NGF, NGLY1, NHP2, NHS, NIN, NIPBL, NKX2-1, NKX2-5,
NLGN4X, NOD2, NOP10, NOTCH3, NPC1, NPC2, NPHP1, NR2F1, NRAS, NRXN1, NSD1, NSDHL, NSUN2, NT5C2, NTNG1, NTRK1, NTRK2, NUBPL, NUP62, OCLN, OCRL, OFD1, OPHN1, ORC1, OTC,
OTX2, P3H1, PAFAH1B1, PAH, PAK3, PANK2, PAX1, PAX2, PAX3, PAX6, PC, PCBD1, PCCA, PCCB, PCDH15, PCDH19, PCK1, PCNA, PCNT, PDE4D, PDE6D, PDHA1, PDHX, PDP1, PDSS1,
PEPD, PET100, PEX1, PEX10, PEX11B, PEX12, PEX13, PEX14, PEX16, PEX19, PEX2, PEX26, PEX3, PEX5, PEX6, PEX7, PGAP1, PGAP2, PGAP3, PGK1, PGM3, PHF6, PHGDH, PHKA2, PHKG2,
PHYH, PIEZO2, PIGL, PIGN, PIGO, PIGT, PIGV, PIK3CA, PIK3R1, PIK3R2, PLA2G6, PLEC, PLOD1, PLOD3, PLP1, PMM2, PMP22, PMS2, PNKP, PNP, PNPLA6, POC1A, POLA1, POLG, POLG2,
POLR3B, POMGNT1, POMGNT2, POMK, POMT1, POMT2, PORCN, POU1F1, PPT1, PQBP1, PRF1, PRKAR1A, PRKRA, PROC, PRODH, PRPS1, PRSS12, PRX, PSAP, PSAT1, PSMB8, PSPH, PTCH1, PTCH2, PTDSS1,
PTEN, PTPN11, PTPRQ, PTS, PUF60, PUS1, PYCR1, QARS, QDPR, RAB18, RAB23, RAB39B, RAB3GAP1, RAB3GAP2, RAB40AL, RAD21, RAD50, RAF1, RAI1, RAPSN, RARB, RARS2, RBBP8, RBM10, RBM28,
RBM8A, RBPJ, RECQL4, RET, RFC2, RFT1, RIT1, RMRP, RNASEH2A, RNASEH2C, RNASET2, RNF168, RNF216, RNU4ATAC, ROGDI, ROR2, RPE65, RPGRIP1L, RPIA, RPL35A, RPS19, RPS6KA3, RRM2B, RTEL1, RTTN,
RUBCN, RYR1, SACS, SALL1, SAMHD1, SAR1B, SATB2, SBDS, SC5D, SCN11A, SCN1A, SCN2A, SCN8A, SCO2, SDHA, SDHAF1, SELENON, SEMA3E, SEPSECS, SERAC1, SERPINA7, SETBP1, SETD5, SF3B4, SFXN4,
SGSH, SH3TC2, SHANK3, SHH, SHOC2, SHROOM4, SIL1, SIX3, SKI, SLC12A1, SLC12A6, SLC16A2, SLC17A5, SLC19A2, SLC1A1, SLC25A1, SLC25A12, SLC25A15, SLC26A4, SLC29A3, SLC2A1, SLC2A10, SLC2A2, SLC2A3, SLC33A1,
SLC35A2, SLC35A3, SLC35C1, SLC36A2, SLC46A1, SLC4A4, SLC5A5, SLC6A19, SLC6A20, SLC6A3, SLC6A8, SLC9A6, SLITRK6, SMAD4, SMARCA2, SMARCA4, SMARCAL1, SMARCB1, SMC1A, SMC3, SMOC1, SMPD1, SMS, SNAP29, SNIP1,
SNRPN, SOBP, SOX10, SOX2, SOX3, SP7, SPART, SPAST, SPEG, SPG11, SPG21, SPINK5, SPR, SPRED1, SPTAN1, SPTBN2, SRCAP, SRD5A3, SRPX2, ST3GAL3, ST3GAL5, STAC3, STAMBP, STAT4, STIL,
STIM1, STRA6, STRADA, STT3A, STT3B, STUB1, STX11, STXBP1, SUCLA2, SUCLG1, SUFU, SUMF1, SUOX, SURF1, SYN1, SYNGAP1, SYP, SZT2, TAC3, TACO1, TAF2, TAFAZZIN, TARS2, TAT, TBC1D20,
TBC1D24, TBC1D7, TBCE, TBL2, TBX1, TCF12, TCF4, TCN2, TCOF1, TCTN3, TECPR2, TECR, TERC, TFAP2A, TFAP2B, TG, TGFBR1, TGFBR2, TH, THOC6, THRB, TINF2, TK2, TLR4, TMCO1,
TMEM165, TMEM216, TMEM231, TMEM237, TMEM67, TMEM70, TMLHE, TNFRSF11A, TNNT1, TP63, TPI1, TPK1, TPM2, TPM3, TPP1, TPRN, TRAPPC11, TRAPPC9, TREM2, TREX1, TRH, TRIM32, TRMT10A, TRPV4, TSC1,
TSC2, TSEN54, TSFM, TSHB, TSHR, TSPAN7, TTC19, TTC8, TTI2, TTN, TTPA, TUBA1A, TUBA8, TUBB, TUBB2A, TUBB2B, TUBB3, TUBB4A, TUBG1, TUBGCP6, TUFM, TUSC3, TWIST1, TWNK, TYROBP,
UBB, UBE2A, UBE3A, UBE3B, UBR1, UMPS, UPB1, UPF3B, UQCC2, UQCRQ, UROC1, USP9X, VARS2, VAX1, VDR, VIPAS39, VLDLR, VPS13A, VPS13B, VPS33B, VPS37A, VPS45, VPS53, VRK1, WASHC4,
WASHC5, WDPCP, WDR45, WDR62, WDR81, WFS1, WNT1, WNT5A, WWOX, XPA, XPNPEP3, XYLT1, YAP1, ZBTB16, ZBTB18, ZBTB20, ZBTB24, ZC4H2, ZDHHC15, ZDHHC9, ZEB2, ZFYVE26, ZIC2, ZNF335, ZNF592,
ZNF711, ZNF81, ZSWIM6

Gene list: neurodevelopmental abnormality
A deviation from normal of the neurological development of a child, which may include any or all of the aspects of the development of personal, social, gross or fine motor, and cognitive abilities. (Human Phenotype Ontology, HP_0012759)
Link: http://compbio.charite.de/hpoweb/showterm?id=HP:0012759
